# ZNF845

Organism: Homo sapiens
Source: miEAA, miRTarBase mature

microRNAs (32):
- hsa-miR-129-5p
- hsa-miR-1915-5p
- hsa-miR-3200-3p
- hsa-miR-340-3p
- hsa-miR-3672
- hsa-miR-3936
- hsa-miR-4330
- hsa-miR-4494
- hsa-miR-4499
- hsa-miR-4524a-3p
- hsa-miR-4684-5p
- hsa-miR-4695-3p
- hsa-miR-4797-5p
- hsa-miR-490-3p
- hsa-miR-499b-5p
- hsa-miR-5007-5p
- hsa-miR-500b-3p
- hsa-miR-505-3p
- hsa-miR-548ac
- hsa-miR-548bb-3p
- hsa-miR-548c-3p
- hsa-miR-548d-3p
- hsa-miR-548h-3p
- hsa-miR-548z
- hsa-miR-6771-3p
- hsa-miR-6773-3p
- hsa-miR-6782-5p
- hsa-miR-6827-3p
- hsa-miR-6864-3p
- hsa-miR-6879-3p
- hsa-miR-6892-5p
- hsa-miR-8055
